# GOBP_THYROID_GLAND_DEVELOPMENT

Organism: Homo sapiens
Source: MSigDB 2026.2.Hs, GO biological process

thyroid gland development

Members (12):
- HOXD3 (homeobox D3)
- FOXE1 (forkhead box E1)
- TBX1 (T-box transcription factor 1)
- EDNRA (endothelin receptor type A)
- NKX2-5 (NK2 homeobox 5)
- RAP1GAP (RAP1 GTPase activating protein)
- TUBB1 (tubulin beta 1 class VI)
- NKX2-1 (NK2 homeobox 1)
- SIX1 (SIX homeobox 1)
- EDN1 (endothelin 1)
- PAX8 (paired box 8)
- TG (thyroglobulin)

Exact source: GO:0030878
